LINC00160 (long independently transcribed non-coding RNA 160)
Homo sapiens, LncTarD

Targets reported both ways (1):
- PIK3R3 (phosphoinositide-3-kinase regulatory subunit 3): Hepatocellular carcinoma, ceRNA(miR-132), cell autophagy(+);cell viability(+);chemoresistance(+); Hepatocellular carcinoma, ceRNA(miR-132), cell proliferation(-);colony formation(-);cell migration(-);cell invasion(-);apoptosis process(-);chemoresistance(-); PMID 32067991, 34907642
